Compound: METHOXSALEN
Species: Homo sapiens
Database: DGIdb

Targets (9):
- TAS2R20 (taste 2 receptor member 20): agonist; GuideToPharmacology
- ESR1 (estrogen receptor 1): DTC
- CYP2D6 (cytochrome P450 family 2 subfamily D member 6 (gene/pseudogene)): DTC
- FEN1 (flap structure-specific endonuclease 1): NCI
- CYP3A4 (cytochrome P450 family 3 subfamily A member 4): DTC, NCI
- CYP2A6 (cytochrome P450 family 2 subfamily A member 6): TTD
- MAPK14 (mitogen-activated protein kinase 14): NCI
- TAC1 (tachykinin precursor 1): NCI
- CYP1A2 (cytochrome P450 family 1 subfamily A member 2): DTC
